Set: Crus I, right, paravermis
Species: Homo sapiens
Database: Harmonizome dataset Allen Brain Atlas Adult Human Brain Tissue Gene Expression Profiles
Set type: tissue
Association: gene-tissue associations by differential expression of gene across tissues
Measurement: gene expression by microarray

High expression (1641):
KLHL29, DPP9, EDC4, MLXIP, TNFRSF18, LGALS13, MCM5, GFRA4, ATP2A3, AARS2, C11orf86, ZNF747, TATDN2, ATRIP, EN2, DND1P2, HMCN2, LZTR1, BTBD17, APOBR, HNRNPU, DAB1, CNKSR1, SCRT2, CCDC142,
SPATA31G1, ROR1, KLK8, BNIPL, C20orf204, PKD1P1, ZNF408, LINC01556, FASN, SLC36A3, HSF1, MC5R, C3orf18, GEMIN7, ALS2CL, PLCH2, DTX1, CLUHP3, DNAJC17, SLC16A13, PKMYT1, PRG3, KCNV2, CCDC88B, SCNN1D,
TONSL, ATN1, BCORL1, RTP2, CYB561D1, CYP1A2, SAC3D1, ARMS2, STK11, TSGA13, FRMD8, CCDC120, MOSMO, GJB5, KDM8, C1orf159, KLHL26, SLC1A6, PRSS22, LRRC45, CHD8, PDE9A, HAUS8, SCX, SORBS3,
WFIKKN1, RPL13A, CDH23, WDR18, FANCG, MMP24, FBXL8, CDH24, AMIGO1, TTTY4B, PCDHGC3, CLDN9, SLC26A1, DBP, DSCR10, LCAT, MTA1, HNRNPA1P35, EPHB3, SEBOX, MAST1, EIF3L, SEMA6C, MIA, LIN37,
SKOR1, HOMER3, SSTR5, TRIB3, UGT2B15, FBXO27, CRTC2, TOR2A, KCNK12, NFAM1, KLC2, ESPN, GNG13, AMHR2, NT5C1A, GRIN2C, ZNF16, PRR12, SMYD4, KCTD14, TMEM145, CHTF18, CDK16, SOX15, RAI2,
GRAMD1A, LCE2C, CDH15, PRPF8, NXNL1, NFKBID, DGCR5, PLA2G15, RNF31, PKD1, PRR15L, CDAN1, ANKK1, ZNF136, TAPBP, CCDC185, SLC7A5P2, EPHA1, GLYCTK, MAMDC4, PVRIG, TEX10, ZNF576, DCLRE1C, ZNF574,
CNNM3, DMPK, TEPSIN, ISG20L2, NME6, ITGA2B, FXYD2, ANP32A-IT1, CTRL, CLCN7, DYNAP, FBXO31, CTSE, GRM4, CARD17P, THAP7, RABL6, ACAP3, OMP, KLC3, TMEM115, SLC2A8, ARHGEF33, VSX1, BRICD5,
CRHR1, ALDOC, DEPDC1B, TMEM105, NKIRAS2, STX5, OR2V2, MASP2, WDR25, SMARCC2, MED25, COMMD5, FOXO3, NAB2, KCNK3, ZNF335, SH2D6, LZTS3, ACAP1, ABHD17AP3, RNASEH2A, ZNF584, HNRNPUL1, PROM2, CEP76,
RBM10, RELA, SH2B2, CAMK2N2, HSFX1, ELP6, NFKBIL1, PHKA2, EZHIP, ACAD9, OSGEP, FAM131B, BGLAP, MOSPD3, KRABD3, CES2, IQSEC3, CHRNA10, NRIP2, CCL27, RBP2, DISP2, EIF3G, SUN5, PLEKHH3,
LBX2-AS1, ARID3C, GYS1, GALNT5, ELAVL3, TTLL13, MAD2L2, AMH, NOC2L, E4F1, MGAT3, KLHL18, HDAC10, METTL27, ADRM1, SPTB, JRK, PCIF1, PSPN, CA1, RPS6KA4, ZSWIM3, KMT5C, LOC442572, UNCX,
MGAT1, PYGB, SYNGR1, CENPT, ITPRIPL1, NEK8, DNAJB12, FLJ33534, C1orf74, OR5A2, EXOSC10, ZNF653, CHST4, ZNF177, CATSPERG, C1orf35, CCHCR1, IGDCC3, UNC45A, CTBP2P5, SMTN, APBA3, CPSF1, SOCS1, SPPL2B,
ZNF324, SPTBN2, KLF13, MIS18A, P4HA3, HID1, BHLHA15, LDLR, NSUN5P2, HEATR6, ZNF3, GFOD2, KHNYN, C4BPB, FOXJ3, ZNF534, SPDYE2B, DAB2IP, MC1R, LGR6, PRR11, SHMT2, SLC13A2, CYP2C18, TUBB4A,
LOC100129478, RCE1, IGHMBP2, UCN3, KPTN, PPP1R35, SOX30, PIP5K1C, BCL7A, IRF2BP1, PIAS4, SLC4A1, NAA60, HYI, FCSK, MAN2C1, CERS5, CLN6, UBE2I, SPDYE1, RACK1, KRTAP4-5, GIGYF1, SPDYE3, DPRX,
KLHL36, CTAG1B, EEF2, LEFTY2, DGAT1, TOP3A, NSUN5, KCNK9, ABCB9, SPTBN4, ZNF446, GRM6, KRTAP12-2, AXIN1, JAGN1, EHMT1, MAVS, ADAMTS2, PRSS45P, TRIM74, APC2, YPEL4, CC2D1A, KRTAP5-11, UNKL,
TRIM3, THPO, FAAP100, METTL17, LALBA, COL11A2, RHBDL1, DCXR, LY6G6C, GPSM1, SPRR3, WHR1, OBSL1, EHD1, BACH2, ITPKC, CD72, ZNF347, GABRP, SLC46A2, GDPD3, EZH2, NAIF1, BCAR1, RARS2,
GFRA3, TAB1, CAD, TRIM28, GTPBP2, TIGD3, NKAIN1, GUSB, CLPP, MAP3K3, SNHG12, PPOX, NPIPB5, ZNF767P, PNPLA2, XKR7, ITFG2, C16orf90, FCN3, GP6, NUDT16L1, KCNJ11, SLC5A10, TPCN2, PRR3,
BMP1, SLC52A2, SPINK6, TLR9, PABPN1, JMJD6, RLN3, FMO1, VARS2, TELO2, LRRC75B, PRRT4, COL4A2, WASH2P, SH3BP1, LOC100130285, SLC22A14, ZNF827, KRI1, ZNF544, SP9, WFDC1, RNPEPL1, TOB2P1, ZFTRAF1,
RPL8, LNX2, GADD45G, CXCR2P1, KDM4B, ZNF500, MORC2-AS1, FURIN, GANAB, EMD, NUP85, ASPSCR1, LOC100132644, ELOB, LOC100129917, LINC00324, STAG3L1, GUCY2F, SPSB2, COG7, PTPN23, EML3, MFSD2B, CDKN2A, DTX3,
LRRN4CL, VWA5B2, SRPK3, ATG2A, SLFNL1, MAPK7, INSR, HSD11B2, TSC2, COLEC11, BAHCC1, NR2C2AP, PRSS3P2, TLCD3A, NFYC, GGT7, MATCAP1, SF3A2, PDK2, WDR90, GAK, INTS15, TARBP2, RNLS, NPIPB8,
PYCARD, DND1P1, CAMSAP3, CCDC28B, C19orf48P, FANCC, TAS2R20, CYGB, UNK, PRKRIP1, EPS8L2, CTRC, HINFP, CDH18, TRIM11, GPRC5C, ZNF337, RPS15A, ISM2, KIAA1614, PGLYRP2, H1-10, FUT1, C16orf86, ZNF784,
INAFM1, SYTL1, CBLN3, MICAL1, UBTF, ZNF841, GALNT9, ANAPC2, MMP9, CITED2, CLCNKB, WDR97, FAM131C, ZNF414, ZNF395, STARD5, TTTY15, ZNF296, ATG4A, KCNK4, SNRNP35, PRAC1, PGM5-AS1, RASSF7, ARID3A,
CMTM2, STGC3, LOC338667, POLD1, ZBTB35, SCAP, PRSS38, NRROS, MACROD1, MGARP, ZKSCAN5, INTS11, ZFTA, CDC34, SEPTIN12, DPM3, EPHB1, SPNS1, PXN, FOXN1, MOGS, UBXN1, SPACA6, CBFA2T3, C8orf58,
EIF3LP3, FLNB, GAL3ST3, STK10, TIMP4, RHOT2, RAD54L2, MGAT4B, BCAT2, STK11IP, EPG5, ADAMTS14, RPL13AP6, RAB37, OR6T1, GTF2H4, UTS2R, ZNF134, MICU1, TNFRSF6B, RASGEF1C, C11orf52, PMS2P9, GGT2P, SLCO6A1,
ARMC7, NOP53, TMEM259, LOC391322, TMEM161A, NOXO1, ICMT-DT, ANKLE1, COQ8B, SEC61A1, LOC100128239, CDH22, RBP5, PLVAP, PRLH, VTN, KMT2B, CLASRP, IQCN, ATF6B, MORN1, TSSC4, LOC171391, RRAD, CSTF1,
LINC00597, HOGA1, ZNF548, PCSK9, HR, SLC22A31, CXCR3, ZC3H4, FDXR, AMELY, CARMIL3, C6orf132, LHX1, PLD2, SLC35B4, H2AC4, SUPT6H, EEF1A2, RPS4X, OR8G2P, INO80E, PPIEL, ALDH3B2, TSPAN4, DUSP5,
DUX4L15, ASTE1, POM121L8P, AQP7, LCN8, CCDC154, CARD16, IGLL1, MAGIX, MTMR14, PYDC1, STRC, RAD9A, RPL13P5, AKT2, MNX1-AS1, DHDDS, CATSPER2, NPDC1, NFX1, GABRR1, PORCN, FOXH1, FPGS, FUT6,
ZNF862, SNAPC4, CSAD, FSCN2, MYH14, MCF2L, MSRA, SARM1, ZNF30, STH, RPL29, MRPS34, FAM25C, RYR1, MZF1, KASH5, DNMT1, CMTM7, REPIN1, MAU2, UNC5B, DNLZ, MCM3AP-AS1, KRTAP10-1, SNRNP70,
CCDC57, GRID2, ABLIM3, AFAP1L1, CTC1, SCAND2P, SSH3, CENPVL1, SCRIB, GAL3ST2, PPP2R5B, CUTALP, NR1D1, MVB12A, MIDEAS, KRTAP10-3, LOC100130100, CBY3, DXO, CEP131, WRNIP1, EMC9, ELANE, OR1I1, SUPT20HL1,
NCK2, MACO1, PROCA1, ADAMTS5, TNRC18, GNA11, NUBP2, LENG8, CELA1, PRSS50, SCGB2B2, ZIC5, REEP2, KCTD11, RPS9, RPUSD3, P2RY11, MYO18A, GCHFR, CDON, NUAK2, RPP21, TRABD2B, MGRN1, TSEN54,
SURF2, PLCXD1, NDST2, CSDC2, MEN1, AGFG2, TAF1C, SRRM3, MCM2, PCP2, GCGR, CACNA1A, OR13J1, CIZ1, GLI1, CIAO3, ZNF772, ZNF526, SAMD14, SULT1A2, NAA40, SPATA7, AP2A2, ARHGEF25, ZNF696,
FLCN, RPL10, CCR10, UPK3B, CBX8, FXR2, BBC3, TRIM26, CIC, KRT33B, ZNF263, BTNL2, ZNF671, LGALS4, OR13A1, MBD6, NUP62, PCK2, DNAJC4, NINL, ALKBH4, FPR2, CSNK1G2, ATPAF2, RPS4Y2,
NUPR2, PRR35, LOC729458, TMEM229B, SZT2, RETN, PARD6A, SIRT7, P3H1, BEGAIN, CDK2AP2, DUBR, STK26, TMEM266, ASGR1, ABHD17A, MACROH2A1, FAM50B, DUSP4, CDHR3, MUC5AC, TRRAP, CRIP3, UBALD1, BCL9L,
RBM38, FSCN3, NACA, EDC3, KIF18B, ZNF322, CICP26, MTBP, PDCD11, PHETA1, GDPD5, HGFAC, MAP3K12, PGM1, DPF3, TRIM46, NALF2, SLC36A1, IPO9, ATAD3B, ADAMTS13, DGCR8, SLC45A1, CELF4, KLF1,
TAF15, ACTL9, TSPAN17, NRG2, NSFP1, CCS, HCAR2, USP20, TIGD5, GRB7, TMEM86B, KCND3, PTOV1, TBL2, TOE1, CLEC11A, DPEP1, CDK5RAP3, ATG4D, LRRC37A4P, MEGF11, OR4F21, FANCE, PRSS1, FBL,
KCTD2, TCF23, LOC730183, GNL3L, SDF4, PROSER3, BRF1, COL6A1, CYAT1, CLUH, METRNL, LOC439933, TNIP3, DHX8, DHX30, MED18, FAM167B, SLC38A10, TUBGCP6, CHAD, ECI1, TGM7, CELSR3, SYNGR4, SPRR1A,
POLR1HASP, ADCK5, HPX-2, PLEKHM1, RBM12, HEATR4, SHF, FGFR1, RASL11B, CADM3, LRFN4, IGFALS, CEACAM19, THAP3, UPF1, SNCAIP, TPRN, PPP6R2, LAT, ZNF609, PEX6, CROCC, ABCC8, CD209, ZNF821,
MTSS1, ING4, LOC100134173, NCOA1, PLEKHG6, LARP1BP1, SLC39A1, GCDH, ZBTB48, SLC9A3-OT1, PAPPA2, MEX3A, NAT8B, E2F2, OCLM, DOK7, DEFB1, ZNF689, LOC346329, TRPV1, VPS37D, AGXT, CCNJL, NFKB1, MBD3,
SNHG1, TRIM17, TMCC2, SPAG4, CLSTN3, NYAP1, SRGAP2, RNF187, CCDC61, ALKBH7, OR5C1, LIN9, MORC4, WHAMM, U2SURP, KRT39, FAU, DDX39A, ANO8, SPRED3, ZNF581, LOC202181, PHF19, MIR1-1HG, ZNF415,
PRECSIT, GTF3C1, DNASE1L2, DCAF15, P3H3, RPS15, LOXL2, LRWD1, LOC100287525, EPOR, ST7, SLC5A5, CRTC1, TLX3, TGIF2LY, FAT2, FGD1, SNX33, EOMES, FREM1, ZNF702P, CABLES2, EEF2K, ELL, NCLN,
SHARPIN, SREBF2, KDM4D, COX19, POU2F3, RNF40, CEL, ODF4, IRF6, LTA4H, EGR4, IBA57, GPR153, RPL36, AP5B1, ABCG4, SLC29A2, NPIPB4, PDE4C, ZNF687, ZNF205-AS1, SSNA1, ORAI3, LINC02145, HECTD4,
OOEP, SMIM22, PTCH2, FOSL1, NPRL2, TBC1D16, RPS4Y1, NKX2-6, SLC26A10P, REC8, SETD1A, SELENON, IDUA, KIRREL3-AS3, MSLN, LOC100128361, HROB, ST20-AS1, ZNF398, WDR83, PTCH1, PRR14, SCRN2, USP21, SMDT1,
ANGPTL2, NBEAL2, FAAH2, CLK3, PHOSPHO2, RPL13AP5, HGS, COG4, CCDC22, CSNK2B, EHMT2, BIRC6, MYCBPAP, UCK1, SPSB3, ORC6, HSD3B7, PKN3, P2RY8, HSF4, ERICH1, SMCP, OGFOD2, ABCF1, RIN1,
JARID2, MSX2P1, INSM1, C12orf56, MROH1, PAX6, SLC75A1, PPARGC1B, IFNLR1, AKT1, SLC66A1, ZNF627, LOC100288315, NFIC, PRRG2, ZNF322P1, ZNF524, HDHD5-AS1, PAG1, PCDHGC4, MSTO1, PRSS2, URGCP, SYCP1, NKX6-3,
KCTD5, ERAL1, GGT1, ARFGAP1, MIB2, C10orf95, OBSCN, RNF43, STRA13, PDIA2, ZNF768, USH1G, KCNC1, AKAP8L, NHERF1, TMEM25, ZNF506, SUGT1P4-STRA6LP-CCDC180, DHX29, LCN9, LOC155060, RPS6KA1, PHRF1, ACTL6B, AP5Z1,
ZNF706, DCP1A, NPEPL1, PELP1, RBFOX3, ZGRF1, ADORA2A-AS1, SGCA, STK38, ADAT3, PRKCZ, GFI1B, GSTA1, RASIP1, DKFZp434L192, BDH1, GOLT1A, SSU72, NPRL3, PANK4, KRTAP20-2, ZBTB46, SDR39U1, PAXX, NFKBIE,
ARSG, MARCHF9, CACNG2, LCE1F, BIVM, IL16, ZNF444, RANBP3, ITIH4, VPS37A, XAB2, RNU12-2P, SEPTIN9, TTTY14, ST6GALNAC4, TBC1D3P5, GPAT4, ANKRD13B, DNASE1L3, TPRA1, TIMP1, ACTR5, ZNF454, TBKBP1, UGT2B10,
H1-3, POM121L1P, PGLS, CHST12, GTPBP1, XKR6, CST6, LOC199882, NOXA1, CAMP, POLR1G, PPP4C, LINC02877, TBC1D10B, XRCC3, SLC22A7, ZP3, INO80D, SBF1, PLEKHG2, ZNF630, METTL22, CSK, GCC1, SUV39H2,
EEF1DP3, ARHGEF39, S100P, SLC37A4, PKN1, DYNLT2, BICD1, COLGALT1, NRK, EIF2B3, WFIKKN2, ANKRD40CL, ALOXE3, MTCL2, UBE2L6, LINC00442, SH2B1, PIGZ, GPR63, LOC100287590, ILDR1, ZNF418, ANKHD1, KLHL22, VAX2,
ZDHHC5, RNF122, CREBBP, B3GNT3, RPRD2, APRT, RGS11, CHDH, OASL, SELENOO, PIP5K1P1, MRM3, ETV2, KLC4, CA8, FANCD2, EYA3, PCBP4, AQP3, LMF2, AIP, TBC1D22B, MAB21L1, SFI1, ABCC10,
DHX32, TMEM61, MMP21, PTCD1, EMC3-AS1, CNOT10, STRIP1, CREB3L4, MTG2, IKBKG, BFAR, RPL27, KRT4, HAUS5, NRXN2, MPG, IGF2BP1, EEF1G, ZFAS1, USP27X-DT, FZD10-AS1, OR14A16, INPP5J, LINC00999, PPCDC,
MST1R, LOC440434, ZBTB39, WASH3P, UBR4, TTTY10, KRTAP6-2, CCL25, PPM1J, CDHR5, TMED4, PANX2, PUSL1, KRT31, PPAN-P2RY11, ZNF48, TMEM63C, PAFAH1B3, CAPN1, PAGE1, DCUN1D3, OR2G6, ORM1, ZNF320, SLC41A1,
FLJ11292, COL5A1, GPR107, SOX12, ADAM11, NPIPA3, PPM1D, NPFF, TEP1, ZNF133, EZH1, TRIM62, NOS1AP, NCR3, ZNF282, VPS35L, YJU2, LGALSL, BTG1, KRTAP5-3, IFRD2, TOR1B, C11orf68, SPRY3, ANKRD53,
AXL, RNF212, CLK2P1, CATSPERQ, CLDN3, RNF152, KLK3, TENT5B, DAND5, DELE1, LMBR1L, COQ8A, BRSK2, GOLGA2P5, GMEB1, DLL4, NPPC, NRDE2, PAX5, CCM2L, SPEM2, ZP2, AKR7A2P1, TRIM13, CLCN2,
ZNF256, ABL2, AATF, SCT, CCNP, NPY4R, LINC01000, GJC1, YTHDF1, YIPF2, MAGEA8, ACD, MAP3K6, ZDHHC11, CCL16, ZFYVE26, PARP6, SSU72L6, NLRX1, CSAG3, ADAM19, ZNF461, TMED9, HIVEP3, ZNF692,
RPH3AL, TMEM151B, ARID1A, ZNF331, NDST3, FBXW4, LOC100132261, ZNF268, ZIM2, AVIL, CTDP1, ACP7, ZNF668, PRSS3, CCDC106, USP22, FCRL6, PARL, RPS23, RBM12B-AS1, ACCSL, H2AC25, TMEM216, DRICH1, RAB43,
LYN, C20orf181, ARHGAP9, WSCD2, RAP1GAP2, WNK2, FRY, PRMT1, CEP250, ZIC4, DHRS13, PHYHIP, ATAD3A, GATAD2B, MRPS24, G6PD, SRCAP, TMUB2, SEMG1, ZNF426, AFG3L1P, COL4A1, LONP1, CNOT3, VESTAR,
USP27X, CALML6, ZNF620, BAK1, SIDT1, CCNF, TTTY6B, CD3E, FLJ42627, ANK1, LY6S-AS1, GGT6, TAT, KRTAP10-2, DNAH11, INTS8, CDK9, GJA5, DAG1, ABTB1, HES7, ERVW-1, TRAPPC9, H3C11, NEIL1,
SPEN, CLCF1, ZNF213, UBE2C, SMG7, GRK5, LINC01089, ZNF629, CCDC51, CARS2, AFAP1L2, EGFL8, DNAJC12, ST7-AS1, RPS2, FUS, ZNF219, WTIP, PGAM2, UBTD2, LOC440311, RDH13, SMCR8, EIF2B2, RBCK1,
TGFBRAP1, RBMX, RPS18, CGAS, ZNF814, PABPN1L, SPECC1L, SLC25A34, TAF4, CYP2D6, P2RY4, LAX1, CATSPER2P1, OXCT2, KDM6B, CXXC1, TEX261, NXPH3, AGAP4, TRMT2A, PKNOX1, MUTYH, NTHL1, PDLIM3, ZC3H12A,
LOC100287825, WSCD1, BRAT1, TNK1, SULT1A3, TRPM3, TSPO2, FUT4, WRAP73, AMT, SPINT3, FKBP14, IRF1, FEN1, ACY1, FAAP20, AMBP, ZNF557, KDM5D, ZGLP1, ANKRD13D, MAP3K4, ADAMTS18, DCAF16, CDK11A,
BRPF1, PPFIA4, DCHS1, LINC01565, ATXN7L1, GABRD, LINC00312, GON4L, HEXD, ZNF777, MYT1, SMPD1, DRC5, NACA2, CXXC5, ERCC6L2, FGF17, TMEM51, UBE2G2, CLMP, LOC645937, LRSAM1, NSD1, NUP188, NTN5,
TSPAN18, SRCIN1, P2RX2, SFTPB, LTK, SNRNP200, PHC2, KNG1, MEX3C, RBFOX2, SLC8A2, SEMA4G, PTH2, GRM1, TMEM94, PRSS27, ANKH, SLC10A2, DLST, SYCN, TLCD3B, PRCD, PDXDC1, KIFC1, LINC01128,
RADIL, ZNF536, CTNNBIP1, ZNF773, RASSF1, GPS2, SULT1A1, MOGAT3, INE1, TAS2R46, OR2Y1, POLR1B, CACNA1G, ZSCAN22, IGSF9B, LINC00926, RPL29P2, NRTN, KRTAP12-1, MTHFR, PCDHGB8P, GCN1, GPS1, ANKMY1, TNPO3,
PIK3IP1, KRTAP4-3, ARSI, BTN2A2, THOP1, DEDD2, COPG2, ITPR1, FIZ1, ASMTL-AS1, TPM4, LINC00619, MYO1C, LPCAT4, EPPK1, NYNRIN, MGC12916, PLA2G4D, ST8SIA5, PIK3R5, CRYBG2, PTX3, WIPI1, CD70, FASTK,
KIAA0087, SLC37A1, LOC392145, MXD4, NPR2, IL17C, PAX2, IFFO2, SUV39H1, NDUFA10, PRPF6, MAPKBP1, HPDL, GALNT18, TAS2R14, PLPP7, CA4, ZSWIM5, NR2F6, PGM5, RHPN2P1, VPS16, PLXNB2, LRRC26, DEGS2,
FBXO17, FITM1, ALG6, PTK2B, KRT8, TPT1-AS1, DHX15, PPP1R3F, DLK2, PATL1, LOC100130987, CCER2, SMC1A, POLR1H, CDC42EP4, RHBG
